# parasubicular cortex (parasubiculum)

Organism: Homo sapiens
Source: Harmonizome dataset Allen Brain Atlas Prenatal Human Brain Tissue Gene Expression Profiles
Set type: tissue
Association: gene-tissue associations by differential expression of gene across tissues
Measurement: gene expression by microarray

High expression (1075):
HEPACAM2, DSPP, LOC100132240, POF1B, F11, CCDC196, LINC00907, ZNF731P, TMCO2, CYP4Z1, WNT8B, UNC45B, RRS1, TXNDC2, DDX43, TEKT5, CA5BP1, MYH2, GRIN2B, MEIOC, DCBLD1, IL17RD, SHBG, SLC35F4, PM20D1,
SDE2, SPMIP4, KCNU1, C15orf61, PHF20, OR9G1, WDR55, LOC340085, NEBL, DCUN1D1, VNN1, GLYATL1, DNHD1, VPS29, ESRP1, CHODL, FSCN1, IZUMO1, EZH1, ZNF184, BDKRB2, EP300, C1QTNF9B, RADIL, ARL17B,
MIR663AHG, C12orf71, LGALS8-AS1, RAPH1, KIRREL3, IRF6, PTCD1, HTR1A, ATP1B1, XRN1, ERBB3, CSN1S1, UCHL3, ARHGAP22, RAVER2, IQCJ, SGO2, ERLEC1P1, IZUMO2, AHCTF1, MTFR1, WASL, EEF1E1, LXN, OR4M1,
ANKRD20A9P, RAB27B, OIT3, IL4I1, OXTR, PRRG3, OR2D2, GPD2, FAM135A, TMEM117, SERBP1, PLS1, ANKRD20A3P, ODF2L, ZNF540, TTPAL, HESX1, CD55, PWWP3B, ANKRD20A5P, LCT, IRF1, ZNF774, VWDE, PVR,
GPR52, DBT, IFRD1, USF1, DCN, EXOC3-AS1, CXCL6, HTR1F, ACAP2, IRF5, RAB11FIP1, PDILT, PLAAT5, KDF1, ADGRG5, STAT2, GFOD1, NOLC1, PCDHA3, TSPYL1, UPRT, SNTG2, RNF183, LINC03040, ZNF804B,
PIGK, TACSTD2, ZNF343, POLR3G, CHRNA5, GRB14, YLPM1, ZC3H11D, FLJ30679, SSMEM1, AOX1, GABRB3, MSH4, PNMA2, CT45A6, ZNF445, ATE1, CDH12, FLJ21408, KRTAP5-5, ZCCHC2, POM121L8P, TNFSF18, RNF212, GLYATL1P4,
TSHZ2, THNSL1, MTF1, YTHDF3, TMPRSS11E, ASB12, MSANTD2, CHRM5, UBE2E1, MTCP1, LINC03042, GPRASP3, KCTD5, AARD, RNF6, ARRDC2, ZNF165, GPR160, SPANXB1, TULP2, UTP23, MIGA1, WIF1, DYNLT2, LINC00470,
AGPS, HLCS, EEA1, CRYBG1, ERICH6, SCAI, GPR61, RAD18, IMPG1, FSIP1, TMEM135, MAGEC3, CPOX, PRMT6, SLITRK2, ZYG11A, MTLN, CNDP1, ABCC12, SLC5A1, SLC25A52, LOC100288315, ANKRD13A, COL4A4, ENTPD7,
CYP1B1-AS1, BTBD9, RIPPLY3, XCL2, ASIP, LAMC2, MTMR8, TRPS1, ZNF396, SLC25A51P1, PIK3R6, CHRNA3, KBTBD8, FOXD4L4, CMSS1, KRT76, HUS1B, STX17, SIKE1, ZNF331, AADAT, RFPL1S, MMP14, AP4E1, SLC22A12,
YPLR6490, FGF21, KCTD3, TENM2, LOC644852, DGAT2, MUL1, IL4, ERICH5, MYF6, KCNB2, SENP7, GPATCH11, RNF32, SOCS5, CHRNB4, C1QTNF9, DEUP1, TPK1, SLC2A4, ARMC12, OR4P4, MCF2, CAV3, STX11,
TAF1L, TCP10L, GNB5, LAMP3, AHR, MTMR12, PRR16, C9orf40, PCYT1B, MMP7, FAM131C, PRR15, TENM3, PRSS16, A4GNT, PKP1, SARS2, VCPKMT, EOGT, GUSBP5, BACE1, TNRC6C, HS6ST3, LRRC45, SMG1P7,
PAQR3, ZSCAN5B, PLXNC1, AMPD2, KRT80, CAV1, APLF, PATE2, DIO3, CAV2, MID2, CLIP1, TRIM14, FLJ25758, SEL1L, ANKRD20A11P, FGF16, SLC2A3P1, TMEM8B, EGR2, ASH1L, LMX1B, LIG4, NTSR2, RNF17,
NARS2, AP1M2, DAZL, GPATCH2, SHOC2, CCDC122, JAK1, COLEC10, GLRX, ZNF321P, CCNO, TRAPPC9, MPP4, LOC494141, ACVR2A, CCDC42, PDE3B, DCAF12L1, ACOXL, BDKRB1, FAXC, OR2A12, UMODL1, RPRD1A, CCDC186,
LINC00668, SUGT1P1, PIK3C2G, SNX6, ZZZ3, PRRG4, SLC25A51, MACC1, ADAMTS19, CYP27B1, SEC24A, LOC155060, KNG1, AK5, NTS, BRCC3, SLC2A12, LIN28A, BCAT1, GRIA2, PDE10A, RBMXL1, NPVF, BCAP29, IL12RB2,
PAFAH1B1, ZNF215, METTL16, C2orf69, LOC145837, TYW1, CADM1, DMRT1, GLYATL1P2, PLEKHM3, SEMA4G, ZNG1E, GPD1L, TPSG1, LOC100129917, MTMR7, RABGEF1, ADCY10, VPS13A, NEU2, HACD2, CHP1, ADCYAP1, FOXD4L3, AVL9,
HECTD2, COL17A1, CLDN22, SEL1L2, VPS36, MT4, COL24A1, TAS2R30, PDE4B, OXGR1, PRUNE1, ZNF69, RIPK2, G3BP2, TRMT44, CTNNA2, DMXL1, SLC16A10, ERICH4, LOC414300, ANXA9, ZBTB6, MEOX1, ZNG1A, DCTN6,
ITGA3, ALDH2, ZNF280D, USP44, WASHC3, SLC27A6, FBXO47, RHEX, ANKRD20A13P, PHC3, NKIRAS1, JAZF1, APRG1, ZNF605, LIN7A, CUBN, ITGB7, ARID4A, GJB7, MRPS17, RHBG, GAGE6, RPGRIP1L, LCLAT1, TAF1,
ENTPD3, CHORDC1, PAXIP1-DT, RAMP2, AGGF1, DACH2, RPP40, LOC642852, NAA38, HSDL1, IGKV1D-8, OR51G2, MGC45800, KATNBL1, KBTBD3, OXCT1, ZNHIT3, FKTN, RRAS2, OVCH2, LYPLA1, FAM151A, LOC728175, PAQR7, APOH,
PWWP2A, RBAK, CYP2C18, CDH9, RXFP1, TMEM215, MED9, EN1, RALGPS2, CXCL1, DLG2, CRYGA, POU5F2, GALNT17, PDE7B, MBOAT2, KLHL27, SLCO1B7, CSNK1G1, PLAC8L1, KLK2, SCO1, PAH, DNAJA3, C3orf49,
LINC00593, AQP7, SPDYA, EML3, NETO1, CATSPERT, SYT1, CNTN1, SEC22B, RASSF9, OR2K2, TC2N, COXFA4L3, RAB28, PTPA, PPP4R1L, CDH20, WDFY3, FBXO45, PPA2, OR4F21, LOC100134173, LOC728024, LOC728470, OR2L2,
IL11, SDHAF4, MAN1A1, HLA-DRB3, ANAPC1P1, HAPLN2, NDUFA5, KRTCAP3, SERPINA1, DLG1, RAD21, ECPAS, SMG1, STAG3L4, LOC100130285, CHI3L2, GPR107, RNF14, USP25, SRP19, SMPD2, ZNF658, INO80E, OR7E91P, RGS7BP,
LMTK2, SETD3, NABP1, CYP4F35P, PTPRQ, CLEC16A, TERF1, P2RY1, ANKDD1A, MST1L, CYP24A1, FUT5, NORAD, HAND1, LEMD3, GAGE12J, PTGS2, POPDC1, ZBBX, PCARE, TATDN3, ZNF214, CREBZF, NIT2, METTL4,
CXCR5, FAM177A1, LOC100128398, SYT16, SCN11A, SPIN4, ITGA6, KLF5, AGBL4, KLRK1, DYRK3, KIF9, PMS1, HTR4, YY1P2, MAPKAPK2, GCNT3, ANKRD20A8P, C2orf15, PSD3, ADGRF4, ANK1, CLCN6, KLHL31, ANKRD6,
FBXO22, SPANXN3, ZNRF2P1, COG6, RHNO1, OCLN, EPB41L2, LOC100132356, CNTN5, C12orf42, ATP2A2, HINT3, ABCD2, RMND5A, CCDC102B, COQ7, DIO3OS, CYP4F8, BTBD10, ACSL4, L2HGDH, TAFA2, TMEM82, IPO11, CRISP2,
MAPK8IP1, MAGEB2, PTER, VPS13C, LOC644135, ADAM23, NDEL1, DIAPH2, INTS13, GALNT7, PPTC7, IDS, HS6ST1, LOC646050, SPATA17, MTMR6, FAM135B, MS4A2, LSMEM2, PRAMEF1, FCER1A, ZNF441, CSNK1G3, INPP4B, BTN1A1,
TNKS, PELP1, SYT10, PRNP, NXF2, OR10H3, ATXN7L3, KLRG1, ADAP1, KICS2, CCDC154, HS2ST1, LOC400756, SLC20A2, AKR1C4, TARBP1, ASCC3, FBXO11, KRABD4, NPFFR2, LCTL, HPS3, RFX7, MACF1, PYROXD1,
ZNF782, NTNG1, GSG1, ATP6AP1L, LPP, NLGN1, NR1D2, OR9Q2, MAP7, YWHAEP5, ETV1, MATR3, AKAP1, CPEB4, PCNX4, OR52H1, LYPLAL1, BZW1, RRM2B, ITGBL1, HLA-DRB4, RAB3GAP1, SDCCAG8, TPR, SCRN1,
DSC3, TBX22, SMIM13, LACC1, ULK2, HSP90AA1, APOLD1, TAF13, COL25A1, METTL24, OR8D4, GSTA1, VIPR2, STXBP5L, ARMH3, PCYOX1, DNAAF9, FAM209B, FBXL22, CLXN, SPTLC3, KDM4C, PRMT9, SIRT1, TCAF1,
NXF5, LOC284242, SLITRK1, UBR1, CUL5, MORF4L2, LYLDT1, RGS14, GUF1, CLDN25, SLC18B1, KIF3A, MLKL, SLIT3, SPEF2, CXADRP3, VPS13D, CSTF3, CDH19, LETM1, GLRA3, ANKRD55, NBN, MRPS18A, ENTPD4,
SLC51B, POTEE, CXADR, PMEL, LRRTM3, DNAAF10, PDE5A, UBE2N, PAX9, DKFZp434L192, RUFY3, GSK3B, CERCAM, KCNA2, PTGR1, SNX27, GALNT18, TMEM70, MYEF2, SH3BGR, ZNG1F, ANKFY1, XIAP, CARMIL3, RPP38-DT,
GIT2, GREM2, LOC728100, TCTA, SYNJ1, CROT, LOC100288929, DHX35, DRC3, GSTA3, HUWE1, KLB, TMPRSS11F, LIMK2, ATRX, ZCWPW1, KIAA0930, NEXMIF, NOVA2, CDC7, NCCRP1, NBEAL1, GNB4, ABHD13, KLHL34,
GALNT3, LDB3, DNASE1L2, LINC00954, MRI1, STAM2, FGF7P3, MAP3K4, SUOX, SLC68A1, NOS2, SMC5, TOPBP1, RADX, BCKDHB, ZNF875, UBE4A, DBH, CCL18, SCAMP1, LRRIQ1, AASDHPPT, CISD2, LOC646670, SH2D1A,
KBTBD6, ZNF654, DRD5, TDRD10, CCT5, ACTRT2, PEX16, SCML4, FAM174A, ARSG, TRIM16L, UBQLN2, SH3BP4, TMPPE, TRPC5, SPRR4, ZFP64, SLC8A1, FLVCR1, RBM41, CELF6, GOLGA8IP, SLIT2, HYKK, ELOVL4,
TAF7L, WDFY1, GLYR1, YARS2, SLITRK4, ZYG11B, NLGN4X, SNRNP70, NLK, SLC5A7, CFTR, SERPINI1, ARSK, CNTNAP3, ALKAL2, SPRTN, ZC3H7B, DDX21, VRK2, TCP10L3, CDH1, MOBP, TSLIG3A, ZUP1, MFN2,
CCDC91, LOC81691, DNAJC25-GNG10, ETFBKMT, FZD1, GPC5, POSTN, ATP6V1A, HYAL1, LRRC71, HOXB7, EPB41L4B, TMEM132E, TFEC, KIF5C, GRIA3, CACHD1, GLS, TMEM217, NLRP14, SLC27A2, CCR6, LIMD1, LOC644083, DPY19L2,
CFAP97, CHPF, RIPK4, IL1RAP, ENPP2, SLC66A1LP, TSSK2, PARP8, HCCS, ZNF286A, RNFT1, DDX3X, DNAJC12, TBC1D30, CDH8, SERINC1, CROCC, ADSS2, KRAS, WASF3, TRMT11, DCLK3, TDRD3, FOSL2, FOXO1,
SMOC2, CATSPER4, ISM1, C9orf43, LINC00473, C10orf67, SLC25A36, NCAM1-AS1, LRRTM1, GTF2E1, GPHN, NAA25, NDUFB3, BORCS7, AKAP11, FAM161A, PLXND1, LOC392145, CORO2A, NMNAT1, NTF3, DNAH2, VAMP4, ART3, CENPS,
C12orf75, DAZ1, PPDPFL, SLC12A1, KCTD4, SELENOI, IMPA1, GPAT3, TSTD1, SRFBP1, GMDS, MBLAC2, GART, FUT8, RARRES1, SCN9A, KLHL2, NPHS2, TSACC, MFSD2A, CSGALNACT2, CLBA1, FLRT3, RUNDC1, RAB3IP,
GEN1, ZNF669, ASRGL1, WDR26, TRPC4, UBA6, CTAGE4, CDK12, KCND1, BDH1, KIF21A, MMP16, MYLIP, GBP3, TRAF3, NXPE3, CROCCP3, ZNF662, FGF7P6, DNAJB4, ARHGEF35, HTR2A, VEGFA, LMLN, VDR,
OR14C36, EFCAB5, LOC284825, XPNPEP1, ZC3H13, GBA1LP, GPHA2, RASGRF1, BCL2A1, NAP1L5, FAM168B, SFTPA1, USP26, UTP14C, PRKAR1A, IKZF2, ZNF727, GLIPR1L2, YEATS4, MAP3K21, CTNNB1, SUCLA2, FLG2, PPM1N, NR4A2,
FHL1, OGFOD1, ESYT1, GLI4, ANKRD46, DNAH6, SLC35D1, ACOT4, ADAM22, UST, ZMYM2, MYH1, RGP1, ASTN1, FREM2, SDAD1, ZNF512B, GABRA3, LYPD1, SEMA6A, FGD4, ZNF233, DUSP3, LINC03122, PDXP,
HLA-DRB5, ATP5IF1, KIAA0319, FBXO34, NEFM, B3GALNT1, LOC100133211, SLC67A1-AS, UBE2W, TENT4B, TPTE2P1, LGMN, CCDC126, MST1, TAOK3, KLF4, SLC25A24, MRPS35, WDR11, MEOX2, SWAP70, RBP4, AQP3, DAW1, MAP7D2,
FAM13C, DLGAP2, WNK4, DPY19L2P2, CYP1B1, MYO3B, CACNB1, SVEP1, SUGT1, CAB39, TJAP1, IL2RB, INGX, YIPF7, SYCP1, FILIP1, SUB1, CCZ1B, SCAMP1-AS1, LHFPL6, EPCAM, LGSN, C2orf80, PDK1, CFAP47

Low expression (519):
ZNF101 AP1G2 CD244 KATNIP OR52N2 PALD1 MKNK1 RBMY1A3P MCM5 TCF7 GPX2 LOC79999 LARGE2 MYRF LILRP2 SLC43A1 NPAS1 GPR176 CD3D TBXAS1 MCHR2-AS1 DNAAF3 CYP2F1 KRTAP5-AS1 PRTN3
TRIM4 BTBD19 EIF3B CHST7 TFEB CPLANE2 EXOC3L1 C16orf90 ZNF688 LYL1 BARX1 ZNF275 GSN FFAR2 LYZL1 OR7C2 OR6X1 IRGM CHMP4C N4BP1 TRIML2 FLVCR2 ZNF394 SLC6A18 MUC12
LRRC30 GIMAP5 RBPMS TMEM238 CACNA1F VENTX MUC3A IL17A RNF139 TSSK1B LTBR ADAMTS13 LINC00334 KRTAP25-1 OR5P2 MUC4 IRAK1BP1 DNAH17 LST1 EPHX3 CYP11B1 TMEM174 GFI1B ALDH1A3 GPR37L1
CCDC187 OR10P1 GRAMD4 PSORS1C2 PNPLA5 ADORA2A OR10H1 KRTAP5-2 RBM33 EIF4E3 GPR179 ASGR1 LRP1 LOC100132977 AGMAT SLFN12 TAP2 MATN1 TRPV1 MAFA DNALI1 OLFML1 PRR22 SLCO6A1 TMEM179
MGA SLC2A1 ECE1 GGTLC1 FCER1G C1QTNF8 FLJ42627 PCDHGA12 PIERCE2 HHEX KRTAP13-2 COL6A2 LTC4S OR6Y1 LINC01590 UTS2R PLA2G2C MRGPRX4 APOBEC3D UPK2 PLAU ACCSL OR2T33 LOC389834 NAPSA
SCN4A LINC01002 ZNF584 SLFN14 RNASE2CP UNC13C RPL13AP17 SNX8 KRTAP2-1 C22orf46P BMP7 JCHAIN AQP6 LBX2 TMPRSS6 CYP2D7 SLC16A4 ARHGEF17 MVP EHD2 SEC61A1 AQP8 DCT ZBTB7A ACY3
PIRT CYP3A4 DLX6 SPATC1L PTBP3 IRX1 ST7-AS1 STARD9 GHRL ARHGAP9 TAAR6 FCRL2 ABTB1 LOC729680 BTBD18 IL12RB1 LUC7L C22orf31 ESR1 FOSB BMP5 EOLA1-DT MGAT1 CALML4 MOS
COX4I2 EGR3 NFYC WHAMM S100A2 TMEM185B SLC44A1 OR2H2 ODAPH TEX19 C16orf78 MYOG CNOT9 EVA1B OR6K2 AQP4-AS1 ITGB4 ABCG8 ALKBH1 EPB42 GSDMD OR10G2 NAA16 LOC100129434 TSLP
DHRS11 FLT3LG OR8G2P TLR2 LINC00661 SLC22A13 MAGEA2 GABPB1 ADAM33 TNFRSF11A OR2W5 IRF2BP1 CDC42EP1 KRTAP12-3 PLD4 F13A1 OR51S1 DBX1 TMEM143 LOC100128288 RORC SSX5 CSAG1 P2RY8 TNK1
PCDH12 HMX2 VWA5B2 MRGPRE PLVAP DUSP15 LCE2D EIF5AL1 SCGB3A1 NUDT5 IL6 ATAD3B GABPA TMC5 FOXE3 ZNF606 OR5A1 FOXL1 TEAD3 H3C2 IL12A LINC00467 PDCL3P4 URAD NUCB1
POFUT4 IRF2BPL CLDN7 GNG13 KRTAP22-1 VSIG2 FZD6 C9orf57 DEFB118 FAM215A LGALS9C CATSPERE PPP2R1B LOC643085 SPPL2B RGR MILR1 UBD CD6 SCAMP4 DNM1P46 NUMBL UBR7 RAX TNMD
DKKL1 SPDYE2 TPRX1 COBLL1 DOK7 SERPING1 LOC100127886 ETV3 DUSP13B FSTL3 WDR45B HCG27 NIBAN3 AADACL3 NPEPL1 GDF11 ANTXR1 GPR32 SYN1 USP24 SMAD7 MOGS ERO1B IRF8 STK38L
SERPINA10 LMOD3 TYSND1 TMEM236 TRIM65 BGN TMPRSS9 DMWD CD180 MMP2 PTGER2 ASGR2 ICOSLG LSR LCN2 PUDP SLAMF1 CD300C KRTAP3-1 RHOXF1 FAM90A27P AGBL3 ASAP3 CD14 WDTC1
MARF1 TMEM92 S1PR4 DEFB119 CTSD LGR6 FCGRT SERPINA4 SEMA3G ADRB1 CD27-AS1 CCRL2 OR1I1 INF2 MYL5 OLFML3 SOS2 LCE1A ACTRT1 SLC16A1 OR2AG2 PDE4C IZUMO1R TMEM140 ZNF579
INVS SFTPC ELP6 ESRP2 C19orf53 KANSL1L SNX20 NFATC1 DYSF ASB4 AGTR1 SCIMP PTK7 FCGR3B SOX10 ST14 PRKAB1 SDC4 TMEM170A PLOD1 CLPS KRTAP12-2 KLRB1 NKX2-6 SCAF4
SLC19A4P PNPLA2 XIRP2 COL26A1 SLC23A3 TINAGL1 CEBPB LINC00475 OPN4 UGT2B10 DND1P1 SV2C YDJC NAGS P2RY11 NFKBIZ BORCS8 GFRA3 HRCT1 FREM3 SPTLC2 NAPSB OR8B3 CRLF2 SIGLEC17P
TRABD LCN1 TMCO4 ADH1C DEFB103B ARNT DNAAF8 LOC401176 ANKRD22 HAMP ELF1 ABCC2 ALS2CL TANGO2 LOC100128239 C11orf42 HR IGSF22 SPINK7 KCNH6 FBXO24 STX19 PLA2G10 SLC39A13 C20orf203
AGER GSTM2P1 GRAP OXA1L CELA2B LOC727820 TMEM198 CES1 DNAH9 LOC284412 NPHS1 ZNF503-AS1 MYADM UCMA VWA7 MNMIP1 LCP2 MAPK8IP3 PTGIR VGLL2 MYADML CYSLTR1 MSRB1 ANO1 GNG5
KCNK13 PRG3 TPCN1 LY6G6E RTN4RL2 NCOA5 TRIM41 KRTAP17-1 ZMAT4 P4HA3 PPCDC NRM CMAHP STH APCS SPATA3 POLR1A LY6G6C EGR1 RGS18 LOC284837 PGK2 GSX1 PAQR5 ALLC
RXFP3 LINC01554 OR4X2 DNM2 SPN LMNA OR13H1 APEX2 MYH10 HES7 TICAM1 RIPK1 LOC729173 SPRED3 LGALS14 ZNF621 EN2 ITIH3 XYLT2 FER1L4 VCX2 TTC31 WDR81 OFD1 OR4D2
MINDY1 SLC22A1 CD1B INHBA XRCC1 FBXL19-AS1 GTF2IP1 CD300E ACOT11 PCK1 ELOVL2 CEBPG LOC645769 FLJ22184 ST6GALNAC2 WASH7P TRPV3 NKX6-3 CCDC71
